eosinophilic gastroenteritis
Rattus norvegicus, Alliance of Genome Resources disease annotations

Identifier: DOID:4031
Synonyms: Eosinophilic enteritis; Eosinophilic Enteropathy; Eosinophilic gastroenteropathy
Parent terms: is a gastroenteritis; is a gastritis; is a Eosinophilia; is a Enteritis
Evidence codes: IEA electronic annotation

Associated genes (2):
- Il5 (interleukin 5): marker via orthology, IEA based on IL5 (Hsa)
- Ccl26 (C-C motif chemokine ligand 26): marker via orthology, IEA based on CCL26 (Hsa)
